MP_ABNORMAL_BROWN_ADIPOSE_TISSUE_MORPHOLOGY
Mus musculus, MSigDB 2026.2.Mm, Mammalian Phenotype Ontology

any structural anomaly of the thermogenic form of adipose tissue that is composed of brown adipocytes

Exact source: MP:0002971

Members (156):
Apoe, Edn2, Acad8, Slc25a48, Prkg1, Grm1, Bbs1, Gpr68, Lepr, Mlxipl, Cmklr2, Zfp516, Ucp1, Cebpa, Adipor2, Taf7l, Lncenc1, Adam12, Arid5b, Lgals12, Mrap2, Ffar4, Ccdc198, Sik3, Ankrd26,
Esrra, Hadhb, Eepd1, Mcrip2, Zbtb22, Ryr1, Npr3, Pds5b, Bscl2, C2cd5, Acta1, Ninj2, Ehd2, Gnas, Stag1, Camkk2, Ripk1, C3, Mc2r, Brs3, Sra1, Adcy3, Mir485, Cox7a2l, Cdkn1b,
Mc3r, Agpat2, Cdkn1a, Gcgr, Kdm3a, Dock7, Lcn2, Cd36, Pik3r1, Abhd6, Cebpd, Amer1, Crhr2, Plin1, Igf2bp2, Ccdc92, Pds5a, Twist2, Adipor1, Foxa3, Akt2, Opa3, Clstn3, Myog, Pnn,
Ppargc1b, Eprs1, Acot11, Cspg4, Ncoa3, Nos3, Cdkn1c, Ces1g, Lipa, Tmem18, Gpd2, Nipbl, Tyk2, Acadvl, Cacna1s, Prlh, Tk2, Pparg, Mark2, Pck1, Hdc, Acot13, Adgra1, Arrdc3, Gpat3,
Vegfb, Cbl, Ptpn11, Zdhhc13, Cers6, Sln, Foxc2, Lclat1, Sertad2, Kl, Selenov, Cnot3, Itprid2, Cebpb, Lep, Dok1, Mogat2, Nr2c2, Sc5d, Pou3f2, Cidec, Cidea, Crtc3, Htr2c, G0s2,
Plac8, Fabp3, Ppargc1a, Pnpla2, Apmap, Npy6r, Abhd15, Lmna, Fgl1, Mark4, Fgf21, Cnot6l, Arv1, Gh, Sim1, Gpr45, Abcg1, Mark3, Plin3, Lipe, Cav1, Snrk, Acer1, Lnpep, Lpin1,
Hrh1, Letmd1, Otud3, Ces2a, a, Lrp6
